Organism: Homo sapiens
Source: DSigDB
Evidence: PubChem bioassay activity

Targets (5):
- CRHBP (corticotropin releasing hormone binding protein)
- CRHR2 (corticotropin releasing hormone receptor 2)
- NFE2L2 (NFE2 like bZIP transcription factor 2): Potency 21.5577 uM; Ratio Potency (uM) 38.3356 uM
- PPARD (peroxisome proliferator activated receptor delta): Potency 3.071 uM; Ratio Potency (uM) 9.16825 uM
- PPARG (peroxisome proliferator activated receptor gamma): Ratio Potency (uM) 0.00934587 uM; Potency 0.0137 uM

Compound: Rosiglitazone maleate
